immune system disease
Caenorhabditis elegans, Alliance of Genome Resources disease annotations

A disease of anatomical entity that is located in the immune system.

Identifier: DOID:2914
Synonyms: diseases of immune system; Immune Disease; Immune Diseases; Immune Disorder; Immune Disorders; Immune System Diseases
Parent terms: is a disease of anatomical entity; is a Immune & Inflammatory Diseases
Child terms with annotated genes: hypersensitivity reaction disease (51); immune system cancer (260); ICHAD syndrome (1); immunodysregulation with variable immunodeficiency and autoimmunity (1); graft-versus-host disease (9); hemolytic disease of the fetus (3); allergic disease (294); membranoproliferative glomerulonephritis (11); autoimmune disease (631); primary immunodeficiency disease (649); lymphatic system disease (448); Growth Hormone Insensitivity with Immune Dysregulation (1); Thrombocytopenic Purpura (11); Immunoproliferative Disorders (302)
Further genes annotated only to more specific terms: 1037
Evidence codes: IEA electronic annotation

Associated genes (45):
- ced-3 (Cell death protein 3 subunit p17): marker via orthology, IEA based on Casp3 (Rno)
- daf-4 (Cell surface receptor daf-4;Serine/threonine-protein kinase receptor;receptor protein serine/threonine kinase): implicated via orthology, IEA based on ACVR2B (Hsa)
- pik-1 (Pelle-like serine/threonine-protein kinase pik-1): implicated via orthology, IEA based on IRAK2 (Hsa)
- xdh-1 (xanthine dehydrogenase): implicated via orthology, IEA based on Xdh (Rno)
- F56C11.3 (Sulfhydryl oxidase): marker via orthology, IEA based on Gfer (Rno)
- sta-1 (Signal transducer and activator of transcription 1): implicated via orthology, IEA based on STAT4 (Hsa)
- F01G10.10 (BPI2 domain-containing protein): marker via orthology, IEA based on Lbp (Rno)
- pinn-1 (Peptidyl-prolyl cis-trans isomerase): implicated via orthology, IEA based on Pin1 (Rno)
- nep-11 (Neprilysin-11): implicated via orthology, IEA based on Ece1 (Rno)
- trf-1 (TNF Receptor Associated Factor (TRAF) homolog): marker via orthology, IEA based on Traf2 (Rno)
- ZK688.5 (Ubiquitin-like domain-containing protein): implicated via orthology, IEA based on BAG6 (Hsa)
- C05C9.1 (BPI2 domain-containing protein): marker via orthology, IEA based on Lbp (Rno)
- acr-3 (Acetylcholine receptor subunit beta-type acr-3): marker via orthology, IEA based on Chrnb4 (Rno)
- zmp-5 (Peptidase metallopeptidase domain-containing protein): marker via orthology, IEA based on MMP3 (Hsa)
- pat-3 (Integrin beta pat-3): implicated via orthology, IEA based on ITGB3 (Hsa)
- ver-3 (Tyrosine-protein kinase receptor ver-3): marker via orthology, IEA based on Kit (Rno)
- nep-1 (Neprilysin-1): implicated via orthology, IEA based on Ece1 (Rno)
- lec-1 (32 kDa beta-galactoside-binding lectin;Galectin): implicated via orthology, IEA based on Lgals9l1 (Rno)
- ver-4 (Tyrosine-protein kinase receptor ver-4): marker via orthology, IEA based on Kit (Rno)
- F59F5.3 (Protein kinase domain-containing protein): implicated via orthology, IEA based on Csf1r (Rno), Pdgfrb (Rno)
- epac-1 (Rap guanine nucleotide exchange factor 1): implicated via orthology, IEA based on Rapgef3 (Rno)
- C06E8.5 (Lipid-binding serum glycoprotein C-terminal domain-containing protein): marker via orthology, IEA based on Lbp (Rno)
- lec-5 (Galectin): implicated via orthology, IEA based on Lgals9l1 (Rno)
- nep-10 (NEPrilysin metallopeptidase family): implicated via orthology, IEA based on Ece1 (Rno)
- T19C3.5 (LBP/BPI/CETP family protein): marker via orthology, IEA based on Lbp (Rno)
- lec-4 (Galectin): implicated via orthology, IEA based on Lgals9l1 (Rno)
- nep-23 (NEPrilysin metallopeptidase family): implicated via orthology, IEA based on Ece1 (Rno)
- got-2.2 (Aspartate aminotransferase): implicated via orthology, IEA based on Got2 (Rno)
- cho-1 (High-affinity choline transporter 1): marker via orthology, IEA based on Slc5a7 (Rno)
- ced-9 (Apoptosis regulator ced-9): marker via orthology, IEA based on Bcl2 (Rno)
- ire-1 (Serine/threonine-protein kinase;non-specific serine/threonine protein kinase): marker via orthology, IEA based on Ern1 (Rno)
- ver-1 (Protein ver-1): marker via orthology, IEA based on Kit (Rno)
- dhod-1 (Dihydroorotate dehydrogenase (quinone), mitochondrial): implicated via orthology, IEA based on Dhodh (Rno)
- pbs-1 (Proteasome subunit beta): marker via orthology, IEA based on Psmb9 (Rno)
- arr-1 (Beta-arrestin arr-1): marker via orthology, IEA based on Arrb1 (Rno), Arrb2 (Rno)
- got-2.1 (Aspartate aminotransferase): implicated via orthology, IEA based on Got2 (Rno)
- C53D6.7 (Galectin): implicated via orthology, IEA based on Lgals9l1 (Rno)
- unc-38 (Acetylcholine receptor subunit alpha-type unc-38): marker via orthology, IEA based on Chrna3 (Rno)
- lec-3 (32 kDa beta-galactoside-binding lectin lec-3;Galectin;gaLECtin): implicated via orthology, IEA based on Lgals9l1 (Rno)
- mes-2 (Histone-lysine N-methyltransferase mes-2): implicated via orthology, IEA based on Ezh2 (Rno)
- hsp-60 (Chaperonin homolog Hsp-60, mitochondrial;Heat shock protein 60): marker via orthology, IEA based on Hspd1 (Rno)
- F15E6.6 (Xanthine dehydrogenase): implicated via orthology, IEA based on Xdh (Rno)
- lec-12 (Galectin;Galectin domain-containing protein): implicated via orthology, IEA based on Lgals9l1 (Rno)
- gad-3 (putative aldehyde oxidase gad-3): implicated via orthology, IEA based on Xdh (Rno)
- zmp-6 (Peptidase metallopeptidase domain-containing protein): marker via orthology, IEA based on MMP3 (Hsa)
